familial temporal lobe epilepsy 7
Homo sapiens, GenCC gene-disease validity submissions

Identifier: MONDO:0014639

Genes (1):
- RELN (reelin): moderate (autosomal dominant, Ambry Genetics); strong (autosomal dominant, Labcorp Genetics (formerly Invitae)) PMID:10973257 PMID:26046367; strong (autosomal dominant, PanelApp Australia) PMID:32001840 PMID:35769015
